Organism: Homo sapiens
Source: Gene Ontology annotations
Aspect: molecular function
Evidence codes: IEA electronic annotation

Genes annotated directly (2):
- CFL1 (cofilin 1): enables, IEA
- DSTN (destrin, actin depolymerizing factor): enables, IEA

GO term: actin filament severing activity
Binding to an actin subunit and promoting its dissociation from an actin filament by a local change in actin subunit conformation and orientation, and severing of filaments.
Identifier: GO:0003789
Synonyms: actin depolymerizing activity
Parent terms: is a protein-containing complex destabilizing activity
